GeneRIF Biological Term Annotations
Organism: Homo sapiens
Source: Harmonizome
Statements describing functions of genes distilled from biomedical publications

jouberin: AHI1, NPHP1
kng: HSPB1, HSPB2, KNG1
lplunc1: BPIFB1, STAT3
pser473: AKT1, PTPN1, PTPN11
relays: ATM, CHEK2, IL15, LRP1, NFKB1
ovol3: OVOL1, OVOL2, OVOL3
knockdownmediated: CXCL8, MIR21, MYCN, NFKB1, PTEN
albrights: GNAS, GRB10, H19, IGF2, SNURF
casab: DEFB1, DEFB103A, DEFB4A
cib1a: CIB1, PKD2
ndomains: ATP7B, DCBLD2, IGFBP2, IGFBP3, IGFBP5, RGMA
cepb: SUMO1, SUMO3
rev3l: REV1, REV3L
  REV3-like, polymerase (DNA directed), zeta, catalytic subunit.  (NCBI Entrez Gene Database, 5980)
excitement: CRHR1, EDN1, IL6
polzeta: POLDIP2, POLH, REV1, REV3L
antiwnt5a: FZD2, LAMC2, RAC1, WNT5A
roc1cullin4addb1: AKT1, CUL4A, DDB1, NF2, RBX1, DCAF1
choctaw: APOE, FBN1
cyclophilintype: PPIL1, SNW1
redoxosome: CAV1, CYBB, IL1R1
k284: SUMO2, SUMO3
onequarter: CRP, EDAR, IL1RN, TP53
desnsity: LDLR, RXFP1
lupusprone: CD40LG, MIR21
bhec1mps1: AURKB, NDC80, TTK
cabp7: CABP7, CALN1
endothelialexpressed: JAG1, NOTCH3, RHOJ
vwfppvwfag: F8, VWF
hst3gal: ST3GAL4, ST3GAL5
repairinduced: H2AC21, MDC1, RNF8
